# abnormal mitotic cell cycle process

Organism: Schizosaccharomyces pombe
Source: PomBase single-locus phenotype annotations
Further genes annotated only to more specific terms: 476

A cellular process phenotype in which a cell does not execute a mitotic cell cycle process normally. A mitotic cell cycle process is any of the processes that form part of the mitotic cell cycle, and thereby ensures successive accurate and complete genome replication and chromosome segregation during the vegetative growth phase of the life cycle.

Genes whose perturbation gives this phenotype (1):
- cbf11 (DNA-binding transcription factor, CBF1/Su(H)/LAG-1 family Cbf11): cbf11(DBM) (amino_acid_mutation, Not assayed or wild type, microscopy) PMID:38482739

Identifier: FYPO:0002737
Synonyms: abnormal mitotic cell cycle process during vegetative growth
Parent terms: is a abnormal mitotic cell cycle; is a abnormal cell cycle process
Child terms with annotated genes: abnormal mitotic chromosome congression (9); abnormal mitotic spindle elongation (44); abnormal mitotic sister chromatid segregation (326); abnormal mitotic spindle assembly (18); abnormal mitosis (339); abnormal mitotic G1/S phase transition (23); abnormal mitotic G2/M phase transition (54); abnormal mitotic sister chromatid separation (54); abnormal occurrence of normal mitotic cell cycle arrest (77); abnormal mitotic spindle pole body separation (10); abnormal protein localization to actomyosin contractile ring (37); abnormal exit from mitosis (1); abnormal attachment of mitotic spindle microtubules to kinetochore (16); abnormal nuclear membrane biogenesis involved in mitosis (1); abnormal mitotic metaphase/anaphase transition (70); abnormal mitotic sister chromatid cohesion (7)
